# LINC02778

Organism: Homo sapiens
Source: Enrichr library lncHUB lncRNA Co-Expression
Set type: genes whose expression correlates most with the named gene across public RNA-seq samples
Resource: https://amp.pharm.mssm.edu/lnchub/

Genes (100):
- ADGRF3 (adhesion G protein-coupled receptor F3)
- AIF1L (allograft inflammatory factor 1 like)
- AKR1B1 (aldo-keto reductase family 1 member B)
- AMFR (autocrine motility factor receptor)
- AQP2 (aquaporin 2)
- ARHGAP24 (Rho GTPase activating protein 24)
- ATP1B1 (ATPase Na+/K+ transporting subunit beta 1)
- AVPR2 (arginine vasopressin receptor 2)
- BSND (barttin CLCNK type accessory subunit beta)
- CASR (calcium sensing receptor)
- CDH16 (cadherin 16)
- CDKL1 (cyclin dependent kinase like 1)
- CDKL2 (cyclin dependent kinase like 2)
- CLCNKA (chloride voltage-gated channel Ka)
- CLDN10 (claudin 10)
- CLDN19 (claudin 19)
- CLDN8 (claudin 8)
- COBLL1 (cordon-bleu WH2 repeat protein like 1)
- COL4A3 (collagen type IV alpha 3 chain)
- COL4A4 (collagen type IV alpha 4 chain)
- CPVL (carboxypeptidase vitellogenic like)
- CRYZ (crystallin zeta)
- CYFIP2 (cytoplasmic FMR1 interacting protein 2)
- CYS1 (cystin 1)
- DAZAP2 (DAZ associated protein 2)
- EGF (epidermal growth factor)
- ELF5 (E74 like ETS transcription factor 5)
- EMX1 (empty spiracles homeobox 1)
- ERMP1 (endoplasmic reticulum metallopeptidase 1)
- ESRRB (estrogen related receptor beta)
- EYA4 (EYA transcriptional coactivator and phosphatase 4)
- FAM107B (family with sequence similarity 107 member B)
- FAM169A (family with sequence similarity 169 member A)
- FAM81A (family with sequence similarity 81 member A)
- FGL2 (fibrinogen like 2)
- FXYD2 (FXYD domain containing ion transport regulator 2)
- FXYD4 (FXYD domain containing ion transport regulator 4)
- FXYD6-FXYD2 (FXYD6-FXYD2 readthrough)
- GABRA2 (gamma-aminobutyric acid type A receptor subunit alpha2)
- GLS (glutaminase)
- GSTM3 (glutathione S-transferase mu 3)
- HOXD8 (homeobox D8)
- HSD11B2 (hydroxysteroid 11-beta dehydrogenase 2)
- HSPA2 (heat shock protein family A (Hsp70) member 2)
- IGFBP7 (insulin like growth factor binding protein 7)
- KCNJ1 (potassium inwardly rectifying channel subfamily J member 1)
- KLHL8 (kelch like family member 8)
- LRRC19 (leucine rich repeat containing 19)
- MAL (mal, T cell differentiation protein (MAL blood group))
- MFAP3L (microfibril associated protein 3 like)
- MRPS6 (mitochondrial ribosomal protein S6)
- MTMR10 (myotubularin related protein 10)
- NHLRC4 (NHL repeat containing 4)
- NTN4 (netrin 4)
- OVCH2 (ovochymase 2)
- PAPPA2 (pappalysin 2)
- PAQR5 (progestin and adipoQ receptor family member 5)
- PAQR7 (progestin and adipoQ receptor family member 7)
- PDE1A (phosphodiesterase 1A)
- PFKFB3 (6-phosphofructo-2-kinase/fructose-2,6-biphosphatase 3)
- PKD2 (polycystin 2, transient receptor potential cation channel)
- PKHD1 (PKHD1 ciliary IPT domain containing fibrocystin/polyductin)
- POU3F3 (POU class 3 homeobox 3)
- PRR35 (proline rich 35)
- PRRG1 (proline rich and Gla domain 1)
- PTGER3 (prostaglandin E receptor 3)
- RALBP1 (ralA binding protein 1)
- RANBP3L (RAN binding protein 3 like)
- RASAL1 (RAS protein activator like 1)
- RASD1 (ras related dexamethasone induced 1)
- RRM2B (ribonucleotide reductase regulatory TP53 inducible subunit M2B)
- RTN4 (reticulon 4)
- SCIN (scinderin)
- SCNN1G (sodium channel epithelial 1 subunit gamma)
- SH3GL3 (SH3 domain containing GRB2 like 3, endophilin A3)
- SHISA3 (shisa family member 3)
- SIM1 (SIM bHLH transcription factor 1)
- SLC12A1 (solute carrier family 12 member 1)
- SLC14A2 (solute carrier family 14 member 2)
- SLC16A5 (solute carrier family 16 member 5)
- SLC25A30 (solute carrier family 25 member 30)
- SLC4A11 (solute carrier family 4 member 11)
- SLC5A3 (solute carrier family 5 member 3)
- SLC60A1 (solute carrier family 60 member 1)
- SLC6A12 (solute carrier family 6 member 12)
- SLC9A4 (solute carrier family 9 member A4)
- SMIM5 (small integral membrane protein 5)
- SNX2 (sorting nexin 2)
- SPTBN2 (spectrin beta, non-erythrocytic 2)
- SUSD1 (sushi domain containing 1)
- SYNE2 (spectrin repeat containing nuclear envelope protein 2)
- TEK (TEK receptor tyrosine kinase)
- TMEM72 (transmembrane protein 72)
- TMTC2 (transmembrane O-mannosyltransferase targeting cadherins 2)
- TNFRSF11B (TNF receptor superfamily member 11b)
- TWSG1 (twisted gastrulation BMP signaling modulator 1)
- UMOD (uromodulin)
- UXS1 (UDP-glucuronate decarboxylase 1)
- VEPH1 (ventricular zone expressed PH domain containing 1)
- WNT9B (Wnt family member 9B)
